Organism: Homo sapiens
Source: Rat Genome Database disease ontology annotations
Further genes annotated only to more specific terms: 7212
Evidence codes: EXP inferred from experiment; IEP expression pattern

Genes annotated directly (6):
- EPO (erythropoietin): EXP from CTD PMID:15816862
- HGF (hepatocyte growth factor): IEP PMID:12100369
- SOD2 (superoxide dismutase 2): EXP from CTD PMID:10942521
- IL6 (interleukin 6): IEP PMID:9000037
- IDH2 (isocitrate dehydrogenase (NADP(+)) 2): EXP from CTD PMID:27469509
- IL17A (interleukin 17A): EXP from CTD PMID:19940258

Disease: central nervous system disease
A nervous system disease that affects either the spinal cord (myelopathy) or brain (encephalopathy) of the central nervous system.
Identifier: DOID:331
Synonyms: central nervous system diseases; central nervous system disorder; CNS Disease; CNS disorder
Parent terms: is a nervous system disease
Child terms with annotated genes: autoimmune disease of central nervous system (318); endocrine-cerebro-osteodysplasia syndrome (20); hyperekplexia (12); renal cysts and diabetes syndrome (5); hemiplegia (17); ocular motility disease (603); quadriplegia (20); neurodegenerative disease (2487); spinal cord disease (936); movement disease (1552); paraplegia (325); encephalomyelitis (178); Central Nervous System Infections (222); Autosomal Recessive Syndrome of Syndactyly, Undescended Testes and Central Nervous System Defects (1); Skeletal Dysplasia And Progressive Central Nervous System Degeneration, Lethal (1); Central Nervous System Neoplasms (1999); brain disease (6798); meningitis (86)
